increased mast cell number
Mus musculus, Mouse Genome Informatics, Mammalian Phenotype annotations of single-gene genotypes

greater than expected number of the cells that are found in almost all tissues, containing numerous basophilic granules and capable of releasing large amounts of histamine and heparin upon activation

Identifier: MP:0000324
Synonyms: mastocytosis
Parent terms: is a increased granulocyte number; is a abnormal mast cell number
Child terms with annotated genes: cutaneous mastocytosis (4)

Genes whose perturbation gives this phenotype (10):
- Lyn (Lyn proto-oncogene, Src family tyrosine kinase): Lyn<tm1Ard>/Lyn<tm1Ard> PMID:20512127
- Kit (Kit proto-oncogene receptor tyrosine kinase): Kit<tm2Bsm>/Kit<+> PMID:12754375; Kit<tm4.1Bsm>/Kit<+> PMID:22652566
- Enpp3 (ectonucleotide pyrophosphatase/phosphodiesterase 3): Enpp3<tm1Ktak>/Enpp3<tm1Ktak> PMID:25692702
- Sele (selectin, endothelial cell): Sele<tm2Hyn>/Sele<tm2Hyn> PMID:17456770
- Spred1 (sprouty protein with EVH-1 domain 1, related sequence): Spred1<tm1.1Ayos>/Spred1<tm1.1Ayos> PMID:21668589
- t (t-complex): t<AE5>/t<AE5> PMID:1003081
- Adtrp (androgen dependent TFPI regulating protein): Adtrp<tm1.1Clu>/Adtrp<tm1.1Clu> PMID:30571485
- Kitl (kit ligand): Kitl<Sl-con>/Kitl<Sl-con> PMID:7533739; Kitl<tm2.1Pbes>/Kitl<tm2.1Pbes> PMID:19874813
- Agr2 (anterior gradient 2): Agr2<tm1.2Erle>/Agr2<tm1.2Erle> PMID:19359471
- Fbn1 (fibrillin 1): Fbn1<Tsk>/Fbn1<+> PMID:4048170

Further genes annotated to more specific terms (4):
Dsg3, Noa, Rabgef1, Sharpin
